cytochrome-b5 reductase activity, acting on NADH
Arabidopsis thaliana, Gene Ontology annotations

Catalysis of the reaction: 2 Fe(III)-[cytochrome b5] + NADH = 2 Fe(II)-[cytochrome b5] + NAD+ + H+.

Identifier: GO:0090524
Parent terms: is a cytochrome-b5 reductase activity, acting on NAD(P)H
Aspect: molecular function
Evidence codes: EXP inferred from experiment; IEA electronic annotation

Genes annotated directly (2):
- AT5G20080 (FAD/NAD(P)-binding oxidoreductase): enables, IEA
- CBR (NADH:cytochrome B5 reductase 1): enables, EXP PMID:17227547; EXP PMID:9880378; IEA
